# polycystic kidney disease

Organism: Homo sapiens
Source: Alliance of Genome Resources disease annotations
Evidence codes: IAGP association of genotype and phenotype; IEA electronic annotation; IMP mutant phenotype

A cystic kidney disease that is characterized by the growth of fluid-filled cysts in the kidneys that reduces kidney function and may lead to kidney failure.

Associated genes (40):
- AGT (angiotensinogen): implicated via orthology, IEA based on Agt (Rno)
- ANKS6 (ankyrin repeat and sterile alpha motif domain containing 6): implicated via orthology, IEA based on Anks6 (Rno)
- ATF1 (activating transcription factor 1): marker via orthology, IEA based on Atf1 (Rno)
- BECN1 (beclin 1): marker via orthology, IEA based on Becn1 (Rno)
- BGLAP (bone gamma-carboxyglutamate protein): marker via orthology, IEA based on Bglap (Rno)
- C2 (complement C2): marker via orthology, IEA based on Cfb (Rno)
- C9 (complement C9): marker via orthology, IEA based on C9 (Rno)
- CFB (complement factor B): marker via orthology, IEA based on Cfb (Rno)
- CTSB (cathepsin B): marker via orthology, IEA based on Ctsb (Rno)
- CTSH (cathepsin H): marker via orthology, IEA based on Ctsh (Rno)
- DLL4 (delta like canonical Notch ligand 4): marker via orthology, IEA based on Dll4 (Rno)
- EPAS1 (endothelial PAS domain protein 1): marker via orthology, IEA based on Epas1 (Rno)
- GANAB (glucosidase II alpha subunit): implicated, IAGP PMID:27259053
- GNAS (GNAS complex locus): marker via orthology, IEA based on Gnas (Rno)
- GPBAR1 (G protein-coupled bile acid receptor 1): marker via orthology, IEA based on Gpbar1 (Rno)
- HDAC6 (histone deacetylase 6): implicated via orthology, IEA based on Hdac6 (Rno)
- HIF1A (hypoxia inducible factor 1 subunit alpha): marker via orthology, IEA based on Hif1a (Rno)
- HSD17B12 (hydroxysteroid 17-beta dehydrogenase 12): implicated via orthology, IEA based on IFA38 (Sce)
- HSD17B3 (hydroxysteroid 17-beta dehydrogenase 3): implicated via orthology, IEA based on IFA38 (Sce)
- HSDL1 (hydroxysteroid dehydrogenase like 1): implicated via orthology, IEA based on IFA38 (Sce)
- IFT172 (intraflagellar transport 172): implicated via orthology, IEA based on ift172 (Dre)
- KIF3A (kinesin family member 3A): implicated via orthology, IEA based on Kif3a (Mmu)
- MTOR (mechanistic target of rapamycin kinase): marker via orthology, IEA based on Mtor (Rno)
- MYC (MYC proto-oncogene, bHLH transcription factor): marker via orthology, IEA based on Myc (Rno)
- NOS3 (nitric oxide synthase 3): marker via orthology, IEA based on Nos3 (Rno)
- NPPB (natriuretic peptide B): implicated via orthology, IEA based on Nppb (Rno)
- PKD1 (polycystin 1, transient receptor potential channel interacting): implicated via orthology, IEA based on Pkd1 (Rno)
- PKD2 (polycystin 2, transient receptor potential cation channel): implicated via orthology, IEA based on pkd2 (Dre) | implicated, IMP PMID:16943309
- PKHD1 (PKHD1 ciliary IPT domain containing fibrocystin/polyductin): implicated via orthology, IEA based on Pkhd1 (Rno)
- PLA2G4A (phospholipase A2 group IVA): marker via orthology, IEA based on Pla2g4a (Rno)
- PPARG (peroxisome proliferator activated receptor gamma): implicated via orthology, IEA based on Pparg (Rno)
- PTGS1 (prostaglandin-endoperoxide synthase 1): marker via orthology, IEA based on Ptgs1 (Rno)
- PTGS2 (prostaglandin-endoperoxide synthase 2): implicated via orthology, IEA based on Ptgs2 (Rno)
- PTMA (prothymosin alpha): implicated via orthology, IEA based on Ptma (Mmu)
- SOD1 (superoxide dismutase 1): marker via orthology, IEA based on Sod1 (Rno)
- STAM (signal transducing adaptor molecule): implicated via orthology, IEA based on stam-1 (Cel)
- STAM2 (signal transducing adaptor molecule 2): implicated via orthology, IEA based on stam-1 (Cel)
- TNC (tenascin C): marker via orthology, IEA based on Tnc (Rno)
- TULP3 (TUB like protein 3): implicated via orthology, IEA based on Tulp3 (Mmu)
- XYLT2 (xylosyltransferase 2): implicated via orthology, IEA based on Xylt2 (Mmu)

Further genes annotated to more specific terms (59):
ALG5, NEK1, CDKN1A, SLC4A2, C3, CD14, CC2D2A, LATS1, ITGA8, AKT1, LCN2, BICC1, ANGPT2, ALG9, CYP4A11, PANX1, CDC25A, GFER, DZIP1L, PKD1L3, SPP1, TSC1, TMEM107, DNAJB11, KIF28P,
IFT140, TMEM216, EDN1, PITX2, ARL3, SCLT1, DNAAF1, FLNC, CEP290, STAT6, CFTR, SLC34A1, LRP5, NPHP3, CYS1, RPS6KB1, IL1RN, SERPING1, IFT88, NEK8, ACE, LRP2, MMP9, ELN, AQP1,
TMEM67, FOS, PKD2L2, MMP1, CYP4A22, PKD2L1, RPGRIP1L, MKS1, PIK3CA

Identifier: DOID:0080322
Synonyms: polycystic kidney; polycystic kidney diseases; polycystic kidneys; polycystic renal disease; polycystic renal diseases
Parent terms: is a cystic kidney disease; is a Multiple Abnormalities
Child terms with annotated genes: Meckel syndrome 1 (1); Meckel syndrome 2 (1); Meckel syndrome 3 (1); Meckel syndrome 4 (1); Meckel syndrome 5 (1); Meckel syndrome 6 (1); Meckel syndrome 13 (1); autosomal recessive polycystic kidney disease (28); autosomal dominant polycystic kidney disease (42)
